Disease: cataract 50 with or without glaucoma
Species: Homo sapiens
Database: GenCC gene-disease validity submissions
Identifier: MONDO:0859382

Genes (1):
- TRPM3 (transient receptor potential cation channel subfamily M member 3): moderate (autosomal dominant, ClinGen) PMID:25090642 PMID:29914532; strong (autosomal dominant, Labcorp Genetics (formerly Invitae)) PMID:25090642 PMID:27518543; moderate (autosomal dominant, PanelApp Australia) PMID:25090642 PMID:31278393
